Organism: Homo sapiens
Source: ChEA3 tissue library, cervix
Content: genes co-expressed with the factor in samples of this tissue

Co-expressed genes (300):
SMARCA1, NR2F1, RBFOX2, APBB1, KCNT2, C5orf24, SOCS5, ZC4H2, SESN3, MSRB3, TOP2B, GOPC, BNC2, LRRTM3, SEMA3C, PLCXD3, RCBTB1, CLIC4, PCMTD2, FAM8A1, ROBO2, PRUNE2, BEND6, TMEFF2, NKAIN3,
SLC2A12, HTRA1, SSC5D, FBXO32, TRPC3, GAS1, MKX, MAP1B, DPYSL3, ADGRL2, HDHD2, ZNF711, RP11-574M7.1, ETV1, GJA1, SERP2, CYP39A1, CLCN3, LEPR, GSTA4, ADAM23, MRC2, JAM3, NFATC4, NR1D2,
C6orf89, TMEM64, AZIN2, SLC10A4, ARB2A, PKD2, TTC3, NID1, HHAT, PURG, RANP4, COL3A1, CDK19, PTGFR, RECK, PHTF2, MAGED4, CTTNBP2, WDR26, DPY19L2, RP11-255H23.5, PCDHB4, GPRASP2, CTNNB1, TMEFF1,
MAGED4B, RPS6KA2, MEIS3, AXIN2, DTX3, DLX5, TMSB15A, USP46, ZNF853, PNMA6A, MICAL1, ZNF184, ANGPT1, ZNF502, ALDH1A1, KLHDC8B, UCHL1, SEPTIN11, FNDC4, CNRIP1, ZNF436, SCARB2, RP11-974F13.1, AGTR1, SPOCK1,
ATP8B2, ASAP3, HS2ST1, IRS1, TPST1, DIXDC1, TMX3, C8orf48, TACR3, NKAIN2, ARMCX2, RET, SLIT2, ZNF532, PIP4K2B, DBN1, BACE1, MEX3B, KHDRBS3, FAM171A1, LSS, MEX3A, CDC50A, GSC, LRRC66,
CALD1, RASSF8, CLIP3, RAB9B, SNCA, ZMYND11, GGT7, CNTNAP3P1, SERPINE2, SGCG, POLR2B, GNG12, MAP1A, TMEM150C, ODAD2, HPSE2, SH3PXD2B, CRYM, RP11-517P14.7, PLPP4, COL11A1, SNAP91, RAB23, MGARP, NXPH2,
SMAD4, SHISA3, TBCEL, DPY19L2P4, HFM1, AFP, NFIX, ZFHX4, GTF2IP4, LRCH2, PCDHB5, MIMS2, PTPN13, RP11-578O24.2, ZNF491, TCEAL2, ITGAV, HHIPL1, CTSF, LCA5, LOX, TRIM9, SAMD14, LHFPL6, PCDHB3,
RNF11, ZNF521, GRIA3, IL6ST, SGCE, GLI3, RP11-219A15.1, MTCL3, RNF144A, TCAF1, SEPTIN2, GOLGA6L5P, SHISAL1, METTL24, KCNK2, NAP1L3, ZMYND12, SOBP, CAMK1G, PBXIP1, TP53INP1, PCDHA2, SHISA4, LRRTM1, SV2A,
ITM2C, PCDHGB4, ZNF287, CAPN6, CNTN6, STIMATE, MFAP2, CDH2, KLHL4, THY1, TMEM240, KIF3C, GNL1, RP11-798K23.5, FSTL1, FIG4, EVA1B, HOXD13, PCDHA7, GNG8, FRZB, PRKAR1A, ADAM12, SPOCK3, FYCO1,
CTSO, PALLD, LAMA4, EPS8, PTGR3, NPTX2, FADS2, PCDHA3, AMOT, TUBB3, GNA14, FAP, PCDHA8, TAS2R10, FBLN1, SAP30L, DCBLD1, CACNA2D1, CH17-472G23.1, HS3ST5, CCNG1, STON1, TIMP2, MAP3K3, PCDHA13,
ZMAT3, COL14A1, UBE2D3P3, NREP, ZC2HC1A, HSD17B14, POGLUT3, DOK5, CYBRD1, FAM131B, NIPAL2, ADD3, RSPO1, KANK2, HP1BP3, HEPH, NKX6-1, USP9YP21, LUM, PCDHGA4, KCND2, RHOQ, MAP1LC3A, CFH, CIB2,
RP11-178C3.8, NBPF10, PCDHGA3, LRRN1, COL24A1, CATSPERT, ZNF454, ANKIB1, VPS37D, CDO1, TM6SF2, CCDC178, KCNH8, PPP4R2, MMP2, WNT5B, BMI1, SGIP1, PCDHGA11, ATP6V1G1P7, BCL2L10, CLEC2L, PAM, SOX4, NUDT11

Transcription factor: ZNF781 (zinc finger protein 781 (pseudogene))
